THIOPILOCARPINE
Homo sapiens, Probes & Drugs

Targets (5):
- CHRM1 (cholinergic receptor muscarinic 1): biochemical pActivity 6.36
- CHRM2 (cholinergic receptor muscarinic 2): biochemical pActivity 5.5
- CHRM3 (cholinergic receptor muscarinic 3): biochemical pActivity 7.27
- CHRM4 (cholinergic receptor muscarinic 4): biochemical pActivity 7.27
- CHRM5 (cholinergic receptor muscarinic 5): biochemical pActivity 7.27
